Organism: Homo sapiens
Source: ChEA3 tissue library, cervix
Content: genes co-expressed with the factor in samples of this tissue

Co-expressed genes (300):
SALL1, CNTN4, RASL12, FMOD, WT1, RP11-578F21.10, XPNPEP2, MAPK10, GPC6, ANGPTL2, MAP1A, HSPB6, NDN, CD248, FGF7, PDZRN3, CPXM1, RNF144A, LRFN5, SERPINF1, SLC40A1, ADAM33, PDGFRA, PRRX1, PCDHB5,
ZNF454, CXCL12, MAP6, METTL24, SNX9, PLPP4, WNT2, SLC2A10, TMOD1, HEPH, C1S, COL24A1, MXRA8, C1R, FAM162B, DCN, CYBRD1, RSPO1, FAM20A, COL14A1, OLFML3, PCDHB3, PCDHA6, VAT1L, ZCCHC24,
SYNDIG1, FRZB, PCDHGA4, PCDHA7, COL1A2, HPSE2, ABCA6, PCDHA3, SPHKAP, PAM, HOXD13, ABCA8, CEMIP, DCAF12L2, TRHDE, ANKRD35, CTSO, SNAP91, ABCA9, NIPAL2, TBC1D3E, SMPDL3A, HOXD12, SELENOP, MMP2,
STON1, PCDHGB7, CNRIP1, CAPN6, PWWP3B, ISLR, AMOT, PCDHGB4, PCDHGA3, SERPING1, TMEM132D, HFM1, MASP1, HYDIN2, MAN1A1, EMILIN1, RP11-798K23.5, EFEMP2, NLGN1, LCNL1, PAMR1, SPON2, LOC100421166, ZNF502, PLAAT5,
KCND2, ANPEP, PTGDR, SNCAIP, MAGEH1, CYS1, ZNF135, C8orf48, GPRASP1, CNTNAP3P1, BRINP1, SGCD, RP11-703I16.3, FAP, ZNF521, POMC, KDR, ADAMTS5, DIXDC1, PCDHGA2, ACSS3, LRCH2, BCL2L10, TCEAL2, GRIA3,
LUM, MICU3, FAM131B, RBMXP4, CTSK, GNA14, CDH11, MAF, C1QTNF7, SOBP, TRPC4, PCDHGA12, PROS1, OLFML2B, CDO1, TMEM204, BACE1, FGF10, CLIP3, GNG8, KLF17P2, RAB23, WIPI1, KANK2, TCEAL7,
LL0XNC01-240C2.1, HGF, RET, GOLGA6L5P, AKAP19, MAGED4B, TPST1, GTF2IP4, PTGFR, DOK5, PURG, PNMA8B, PCDHGB2, C14orf132, DCHS1, NPR2, MMP16, TEK, RBM24, XG, MAGED4, RFX8, MTCL3, SFRP1, PGM5P4,
COL6A3, EBF3, ITM2B, CLMP, TRO, MEGF10, SERP2, AC026369.1, RHOQ, CCDC178, AXIN2, CRHR1, ZIM2, BEND6, KCNK2, GSTA4, H2BW2, GPRASP2, DIRC1, BNC2, PCDHGA11, LRRC66, SSC5D, PCDHB4, ZMAT4,
GSC, TMEM200A, PCDHA8, USP9YP21, C1QTNF5, WBP1L, ATP5PBP5, TIMP2, AEBP1, NFATC4, COLEC12, TMEM252, UBE2D3P3, TMEM150C, RP5-981L23.2, PCDHB7, SGIP1, HOXA13, TMEM35A, CLDN23, FBLN1, TRPA1, DPP4, CLIC4, IL6ST,
THBS2, HSD17B14, PDGFRB, FAIM2, NR2F2, RAB9B, FNDC4, NEFM, GPNMB, SULF1, LRRN1, PENK, COL6A2, THY1, LRRN4CL, APPL2, CALD1, PBXIP1, AGTR1, ST6GALNAC5, ADGRL4, TUBA1A, TWIST1, RMDN2, MFGE8,
PCDHA2, PF4V1, SHC3, EPHB6, RND3, PTN, MRAS, PTPRD, VCAN, MAGEL2, CTHRC1, SLC7A8, APBB1, TMEM200C, MDK, CDH13, ANTXR1, PKD2, SH3PXD2B, MGP, RP13-565O16.2, TMEM215, PKIG, DIP2C, RXFP1,
LTBP2, ST8SIA2, S1PR1, ESR1, FAM114A1, CTSF, MITF, BOC, SERINC1, KCNMA1, ARMCX3, MDFIC, JAM3, ASAP3, PLPP1, TENM4, WWTR1, S1PR3, TSPYL5, HHIPL1, PARVA, CORO2B, TMSB15A, LOXL1, KIAA1755

Transcription factor: ZEB1 (zinc finger E-box binding homeobox 1)
